# 1,9-Pyrazoloanthrone

Organism: Homo sapiens
Source: DSigDB
Evidence: ChEMBL activity

Targets (13):
- HIF1A (hypoxia inducible factor 1 subunit alpha): Potency 15848.9 nM
- MAPK10 (mitogen-activated protein kinase 10)
- PIM2 (Pim-2 proto-oncogene, serine/threonine kinase)
- STK3 (serine/threonine kinase 3)
- CYP3A4 (cytochrome P450 family 3 subfamily A member 4): AC50 3981.07 nM; Potency 3981.1 nM
- MAPK1 (mitogen-activated protein kinase 1): Potency 10000.0 nM
- CYP1A2 (cytochrome P450 family 1 subfamily A member 2): AC50 15.85 nM
- CLK2 (CDC like kinase 2)
- ALDH1A1 (aldehyde dehydrogenase 1 family member A1): Potency 3162.3 nM
- DAPK3 (death associated protein kinase 3)
- CYP2D6 (cytochrome P450 family 2 subfamily D member 6 (gene/pseudogene)): AC50 398.11 nM; Potency 398.1 nM
- AURKB (aurora kinase B)
- POLB (DNA polymerase beta): Potency 31622.8 nM
